# regulation of cardiac muscle contraction by calcium ion signaling

Organism: Rattus norvegicus
Source: Gene Ontology annotations
Aspect: biological process
Evidence codes: IBA biological aspect of ancestor; IC inferred by curator; IDA direct assay; IEA electronic annotation; ISO sequence orthology

Any process that modulates the frequency, rate or extent of cardiac muscle contraction by changing the calcium ion signals that trigger contraction.

Genes annotated directly (4):
- Atp2a2 (ATPase sarcoplasmic/endoplasmic reticulum Ca2+ transporting 2): involved in, IDA PMID:9851937; IBA; ISO
- Rrad (RRAD, Ras related glycolysis inhibitor and calcium channel regulator): involved in, ISO
- Hdac4 (histone deacetylase 4): acts upstream of or within, ISO
- Atp1a2 (ATPase Na+/K+ transporting subunit alpha 2): involved in, IC (occurs in cardiac muscle cell) PMID:17442282

Genes annotated directly: involved in, IEA; ISO (5):
- Ank2 (ankyrin 2)
- Atp1b1 (ATPase Na+/K+ transporting subunit beta 1)
- Ryr2 (ryanodine receptor 2)
- Slc9a1 (solute carrier family 9 member A1)
- Tnni3 (troponin I3, cardiac type)

Further genes annotated to more specific terms (21):
- Asph (aspartate-beta-hydroxylase)
- Cacna1c (calcium voltage-gated channel subunit alpha1 C)
- Calm1 (calmodulin 1)
- Calm2 (calmodulin 2)
- Calm3 (calmodulin 3)
- Camk2d (calcium/calmodulin-dependent protein kinase II delta)
- Casq2 (calsequestrin 2)
- Clic2 (CLIC family member 2)
- Dmd (dystrophin)
- Fkbp1a (FKBP prolyl isomerase 1A)
- Fkbp1b (FKBP prolyl isomerase 1B)
- Gstm2 (glutathione S-transferase mu 2)
- Gstm7 (glutathione S-transferase, mu 7)
- Gsto1 (glutathione S-transferase omega 1)
- Mir133a1 (microRNA 133a-1)
- Mir1a-1 (microRNA 1a-1)
- Pln (phospholamban)
- Slc8a1 (solute carrier family 8 member A1)
- Tmem38a (transmembrane protein 38a)
- Tmem38b (transmembrane protein 38B)
- Trdn (triadin)

Identifier: GO:0010882
Synonyms: regulation of cardiac muscle contraction by calcium ion signalling
Parent terms: is a calcium-mediated signaling; is a regulation of cardiac muscle contraction
Child terms with annotated genes: regulation of cardiac muscle contraction by regulation of the release of sequestered calcium ion (23)
